# hypomyelinating leukodystrophy 25

Organism: Rattus norvegicus
Source: Rat Genome Database disease ontology annotations
Evidence codes: ISO sequence orthology

A hypomyelinating leukodystrophy characterized by horizontal nystagmus, hypotonia, and global developmental delay apparent soon after birth or in infancy. that has material basis in heterozygous mutation in the TMEM163 gene on chromosome 2q21.

Genes annotated directly (1):
- Tmem163 (transmembrane protein 163): ISO from OMIM; ISO from ClinVar PMID:25741868

Identifier: DOID:0070401
Synonyms: HLD25
Parent terms: is a autosomal dominant disease; is a hypomyelinating leukodystrophy
